Phenotype: Tarsal stippling
Species: Homo sapiens
Database: Human Phenotype Ontology gene annotations
Description: The presence of abnormal punctate (speckled, dot-like) calcifications in one or more tarsal bones.
Identifier: HP:0008131
Synonyms: Punctate calcifications of tarsals; Punctate tarsal calcification
Parent terms: is a Abnormal tarsal ossification; is a Ectopic calcification; is a Tarsal sclerosis

Genes with this phenotype in their diseases (1):
- EBP (EBP cholestenol delta-isomerase): X-linked chondrodysplasia punctata 2 (OMIM:302960)
